Potato leafroll virus (STRAIN 1): curated Gene Ontology annotations
Source: UniProt-GOA
Evidence codes: EXP inferred from experiment; ISS sequence or structural similarity

host cell Golgi apparatus (cellular component, GO:0044177)
- ORF3a (Movement protein P3a): located in, ISS
- ORF4 (Movement protein P17): located in, ISS

host cell mitochondrial outer membrane (cellular component, GO:0044193)
- ORF4: located in, EXP PMID:30373157
